Organism: Mus musculus
Source: Alliance of Genome Resources disease annotations
Evidence codes: IEA electronic annotation

Associated genes (10):
- Fgf22 (fibroblast growth factor 22): implicated via orthology, IEA based on bnl (Dme)
- Fgf13 (fibroblast growth factor 13): implicated via orthology, IEA based on bnl (Dme)
- Fgf6 (fibroblast growth factor 6): implicated via orthology, IEA based on bnl (Dme)
- Fgf10 (fibroblast growth factor 10): implicated via orthology, IEA based on bnl (Dme)
- Fgf7 (fibroblast growth factor 7): implicated via orthology, IEA based on bnl (Dme)
- Fgf12 (fibroblast growth factor 12): implicated via orthology, IEA based on FGF12 (Hsa), bnl (Dme)
- Fgf3 (fibroblast growth factor 3): implicated via orthology, IEA based on bnl (Dme)
- Fgf11 (fibroblast growth factor 11): implicated via orthology, IEA based on bnl (Dme)
- Fgf5 (fibroblast growth factor 5): implicated via orthology, IEA based on bnl (Dme)
- Fgf16 (fibroblast growth factor 16): implicated via orthology, IEA based on bnl (Dme)

Disease: developmental and epileptic encephalopathy 47
A developmental and epileptic encephalopathy characterized by onset in the first days or weeks of life of intractable seizures, developmental regression after seizure onset, intellectual disability, and neurologic impairment that has material basis in heterozygous mutation in the FGF12 gene on chromosome 3q28.
Identifier: DOID:0080425
Synonyms: DEE47; early infantile epileptic encephalopathy 47; EIEE47
Parent terms: is a early infantile epileptic encephalopathy; is a autosomal dominant disease; is a developmental and epileptic encephalopathy
